Organism: Mus musculus
Source: Gene Ontology annotations
Aspect: biological process
Evidence codes: IDA direct assay; IMP mutant phenotype; ISO sequence orthology

Genes annotated directly (3):
- Pln (phospholamban): involved in, ISO
- Sln (sarcolipin): involved in, IMP PMID:21697544; ISO
- Strit1 (small transmembrane regulator of ion transport 1): involved in, IDA PMID:26816378

Further genes annotated to more specific terms (8):
- Arln (allregulin)
- Atp2a1 (ATPase, Ca++ transporting, cardiac muscle, fast twitch 1)
- Erln (endoregulin)
- Mrln (myoregulin)
- Rgn (regucalcin)
- Tlr9 (toll-like receptor 9)
- Vmp1 (vacuole membrane protein 1)
- Zfas1 (zinc finger, NFX1-type containing 1, antisense RNA 1)

GO term: regulation of ATPase-coupled calcium transmembrane transporter activity
Any process that modulates the frequency, rate or extent of an ATPase-coupled calcium transmembrane transporter activity.
Identifier: GO:1901894
Synonyms: regulation of ATP phosphohydrolase (Ca2+-transporting); regulation of Ca(2+)-transporting ATPase activity; regulation of Ca2+-pumping ATPase activity; regulation of Ca2+-transporting ATPase activity; regulation of calcium transporting ATPase activity; regulation of calcium-transporting ATPase activity
Parent terms: is a regulation of transmembrane transporter activity; is a regulation of ATP-dependent activity
Child terms with annotated genes: negative regulation of ATPase-coupled calcium transmembrane transporter activity (7); positive regulation of ATPase-coupled calcium transmembrane transporter activity (4)
